plastid-encoded plastid RNA polymerase complex A
Homo sapiens, Harmonizome dataset COMPARTMENTS Text-mining Protein Localization Evidence Scores 2025

A plastid-encoded DNA-directed RNA polymerase complex that resembles eubacterial multisubunit RNA polymerases, with a core composed of alpha, beta, and beta-prime subunits. An additional subunit, a sigma factor, is required for promoter recognition. PEP-A is generated from the PEP-B form during chloroplast maturation to generate a complex composed of at least thirteen polypeptides that is not sensitive to the antibiotic rifampicin, like its precursor form the PEP-B complex. (Gene Ontology, GO_0000343)

Link: http://amigo.geneontology.org/amigo/term/GO:0000343
Set type: cellular component
Association: protein-cellular component associations from automated text-mining of biomedical literature
Measurement: association by text-mining

Genes (614):
LAP3, ANPEP, PGC, PEPD, CNDP2, ENPEP, CTSD, PGM2, PGM1, PGA4, SHMT2, PGA3, CTSS, GRN, GRIA1, DAZAP2, CTSB, DNPEP, MYBL1, FBF1, HTRA1, LAMP1, GRIA4, PGA5, ARX,
VPS11, PGPEP1, PGM3, CLPB, SQSTM1, ATG7, TMSB10, GRIA3, RNPEP, GAPDH, CTSE, GLO1, CTSL, HSPD1, PTBP2, AGBL2, CLPP, DERA, RNF183, MAP1LC3B, BECN1, SLPI, ANXA5, CLPX, CELA3A,
ATG5, MAST4, PDF, MCCC1, MAP1S, GRIA2, MMRN2, METAP1, HSPE1, CASP3, PROC, GSR, PXDNL, PXDN, GNPDA1, B2M, CTNS, NUDT14, GLMN, LARS1, ULK1, GRPEL1, MTOR, NALF2, PPY,
DSPP, INS, RBM46, MAP1B, IFNG, TYRP1, COPS2, FUCA1, CCNQ, HCRTR1, MFSD6, CTTNBP2, EPHA2, TBX22, UBL4A, NOA1, IDH1, AMY2B, CACNG2, HEMK1, AMY2A, TNF, VCX3A, CTRB1, GRIK5,
HCRT, NSMCE4A, SEBOX, AMY1B, MLKL, CTRB2, CD4, NCOA4, CD8A, NBR1, APP, UCK2, OPTC, LAMP2, GALE, NPS, GNPTAB, NEGR1, CTRL, PIGZ, CPB1, SLCO6A1, HSP90AB1, ABO, CYCS,
HSP90AA1, SOD1, PDHA1, PDE6B, PRTN3, AKT1, CACNG8, MAP1LC3A, GGT6, PCSK1, DPP4, PRTG, LRBA, YME1L1, PRKAA2, MMP2, TPI1, FOLH1, PFAS, CASP8, TBL1X, YBX3, SMLR1, CD274, GABARAPL1,
FLG2, LHB, AMBP, FLG, MYC, MGAM, PIK3CB, BHMT2, SART1, PRODH, SEC14L3, ZC3H12D, ERBB2, NUBP2, WIPI2, TMEM192, GABARAPL2, ZFHX2, SEPHS1, NT5C, ATG14, XYLB, CLSTN1, LGALS3, CCNY,
STUB1, PIK3CA, ADCY8, LOX, PELI1, HEXB, GGT7, SLC25A21, NETO2, CNIH1, HSD17B8, CCDC50, PRKCSH, FTMT, PIK3C3, IL10, PIK3CG, RAD51, CSN1S1, CFLAR, PLG, ATP5IF1, DUOXA1, RIPK3, NDUFAB1,
ATG12, VPS26A, LRRC36, FTH1, ZNF410, SNX5, CST5, CIAO2B, CPZ, WARS1, HSPA4, IL6, LOC102724560, CHRNB1, OPRM1, RAB7A, PRKAA1, F13B, ATG13, EGFR, RRM1, BCL2, TFEB, DUT, TALDO1,
MOXD1, CNIH2, SHMT1, PARP1, NFAT5, TP53, RBKS, S100A2, ASPN, PSMA5, EGF, EPRS1, DIABLO, DMBT1, ANXA1, TTC33, IL1B, LARS2, GPT2, GDPGP1, ATG16L1, KLK6, APLF, FOS, CHD7,
DNAH8, TRO, DPP7, RNF7, ATP6V1B2, CHIT1, PGLYRP2, NPC2, ESD, ESX1, HLA-DRB1, EGLN2, ELF3, SLC9A5, AK2, PPT1, VDAC1, TRIM32, MIER1, RPS17, C8A, PNPT1, CBLIF, CNIH4, GM2A,
CCKAR, HSH2D, CELA3B, NPTX2, GOT2, SELENOI, CASP1, C5, PLEKHF1, NETO1, SMOX, KCTD11, PRKN, MB, BDNF, ENO1, HAO1, M6PR, HBB, GRIN2B, ZNF521, UCK1, CLCN5, HTR1A, TPH1,
AK1, COPS3, GALM, ACP3, SLC45A3, IL2, CLN5, XAGE1A, VPS45, SERPINA1, GPR15, ST6GALNAC1, ADSL, VPS18, NOCT, UCKL1, ACSF2, RAB5A, AARS1, FAM184A, GUSB, QDPR, STRADA, EEFSEC, ITPA,
RB1CC1, SYNJ2BP, DTD2, SNCA, CUBN, SNX6, SMPD1, TAX1BP1, PELI3, COX4I1, FTL, CDK16, SCGB1D2, GAST, MDH2, IDH2, TXN2, THOP1, PRNP, HPRT1, RGMA, PRSS58, ATP6V1D, TFRC, LIPF,
SORD, UCMA, GMDS, HLA-DRB3, DHFR, OPN1LW, PELI2, PACRG, ATG101, CMPK1, CAB39, AMBRA1, BAX, IFNA1, MMP25, UGDH, ZFY, GRIN2C, NLRP3, TEX264, SSR2, H6PD, NAGA, GALNS, CLN3,
NISCH, RPS2, PRMT3, RCC2, NCS1, ADSS2, REXO5, TNFRSF10A, ZNF175, PRDX5, IDE, CD33, ACSL4, SYNRG, NFS1, MAPK3, EARS2, MMP9, HLA-A, BACE1, NRG2, PRL, LDHD, POTEF, KLK11,
LCN2, LDLR, POU2F3, LALBA, GPT, IGBP1, NTS, NAGLU, YDJC, GCDH, H2BC21, IGF2R, PHF1, S100A6, RIPK1, FN1, PCDH8, CTSG, VCAN, GUK1, ADH1A, ERVW-1, RPS6KB1, CHAC1, ESR2,
TBK1, IFNB1, SMC6, SNX2, H1-0, ABCD3, STX17, PEDS1, HLA-B, RIPK2, MAPK8, LACC1, GRIN3A, VPS29, NTRK1, KARS1, SCIN, ASNS, MRI1, XIAP, TDO2, ACSBG1, MCEE, HTRA2, PHGDH,
LTF, RAB9A, TRIM5, BACE2, IGFBP2, KNG1, STEAP1, SOCS4, NRDC, BIRC5, CGAS, HDAC9, ACTA1, MPZ, AKR1C2, GBA1, PRKACG, C1QBP, MMP8, BDH1, SERPINB1, CDA, IDO1, PRKACB, TLR4,
PRKCA, KLKB1, ECM1, AGMAT, TRIM3, PCDHGA2, CREB1, DRAM1, SLC40A1, TOMM20, TGFB1, CASP9, AARS2, CTSZ, SLC6A12, CSF2, TH, CAPN1, TRPV4, ATP6V1B1, KRT15, NAPSA, STK11, ATP12A, ATP4A,
FADD, ACE, AGRN, BCL2L1, CD300C, GPX4, MYH14, ENGASE, OCRL, GNMT, GP2, PCDHB16, GLUL, LDHA, TRIM6-TRIM34, PPP4C, ORM2, PEDS1-UBE2V1, VPS4B, UVRAG, GABARAP, CA1, GC, QRSL1, CIDEB,
RHAG, TLR2, SYN3, PTPN14, GLRX5, SLC25A18, LYZL4, ATP5MC3, CD163, RAB4B, IL17F, AMDHD1, SLC51A, OAF, CSRP1, SLC9A1, HSPA5, VIM, GKN1, GOLT1A, PEX13, ADCY10, PCBP2, SPMIP8, EEF2,
KLK1, DAGLA, DACT1, ANTXR2, LY86, SLC6A4, NPY, NPRL2, CPA6, GRIK1, SLC3A2, SEPTIN2, TUBB2A, UBE4B, PMEL, OPRD1, NTRK2, DR1, CA9, CDC37, CLRN3, SCNN1G, MAGEA1, PIK3R4, ADA,
RPL8, SLC66A1, POMC, FURIN, GRIN2A, SULT1E1, EEA1, MAGED4, MTERF1, RPL30, AGA, VDAC2, ACO1, ALYREF, TET1, DNAJB1, PARK7, GRM7, CCDC181, MSRA, IRF3, RAB1A, IAPP, PKN2, CHML,
RNF5, C1S, GSN, TUB, BRD4, GRM5, ABCB11, MGLL, PASD1, VTN, TMEM37, PTGS2, PTPN2, APOB
